Organism: Homo sapiens
Source: Alliance of Genome Resources disease annotations
Evidence codes: IAGP association of genotype and phenotype

Associated genes (1):
- LINS1 (lines homolog 1): implicated, IAGP

Disease: autosomal recessive intellectual developmental disorder 27
An autosomal recessive intellectual developmental disorder that has material basis in homozygous mutation in the LINS gene (LINS1) on chromosome 15q26.
Identifier: DOID:0081193
Synonyms: INTELLECTUAL DISABILITY, AUTOSOMAL RECESSIVE 27; LINS1-related condition; mental retardation, autosomal recessive 27; MRT27
Parent terms: is a autosomal recessive intellectual developmental disorder
